# s1pr1

Organism: Danio rerio
Source: FishEnrichr library GO Biological Process 2018
Set type: genes annotated to a Gene Ontology biological process

Genes (26):
cul2 rasip1 sulf1 tie1 meis1b eef2k notch2 cd44a ppfia3 stn1 tnnt2a lgals2b rab11a lgals2a rab4a tcf21 dlk2 pank2 pbx1a nrp1b acvrl1 acvr1l adgra2 enox1 s1pr2
nostrin
